Organism: Mus musculus
Source: miEAA, miRPathDB GO Cellular component mature

microRNAs (4):
- mmu-miR-532-5p
- mmu-miR-3080-3p
- mmu-miR-3092-3p
- mmu-miR-1946b

microRNA set: ribonucleoprotein granule
